cellular response to starvation
Macaca mulatta, Gene Ontology annotations

Any process that results in a change in state or activity of a cell (in terms of movement, secretion, enzyme production, gene expression, etc.) as a result of deprivation of nourishment.

Identifier: GO:0009267
Parent terms: is a cellular response to nutrient levels; is a cellular response to stress; is a response to starvation
Child terms with annotated genes: cellular response to nitrogen starvation (13); cellular response to amino acid starvation (44); cellular response to glucose starvation (40); cellular response to calcium ion starvation (4)
Aspect: biological process
Evidence codes: IBA biological aspect of ancestor; IEA electronic annotation; ISS sequence or structural similarity

Genes annotated directly (8):
- ALB (albumin): involved in, IEA; ISS
- ATG14 (autophagy related 14): involved in, IBA; IEA
- CARTPT (CART prepropeptide): involved in, IEA; IBA
- FNIP1 (folliculin interacting protein 1): involved in, ISS
- GAS2L1 (growth arrest specific 2 like 1): involved in, ISS
- LAMP2 (lysosomal associated membrane protein 2): involved in, IBA; IEA
- RRAGA (Ras related GTP binding A): involved in, IBA; IEA
- VPS41 (VPS41 subunit of HOPS complex): involved in, IEA; IBA

Genes annotated directly: involved in, IEA (36):
ATG7, BMPR2, CLEC16A, FLCN, FOXO1, GBA1, INHBB, JMY, KLF10, KRT20, LOC711440, LRRK2, MAP1LC3A, MTOR, NUPR2, PCSK9, PDK4, PPARA, PRKAA1, RIPOR1, SFRP1, SIRT1, SREBF1, SREBF2, STK24,
STK26, TBC1D7, TFEB, TSC1, TSC2, TTC5, WDR45, WIPI1, WIPI2, YME1L1, ZFYVE1

Genes annotated directly: involved in, IBA (9):
- PAK1 (p21 (RAC1) activated kinase 1)
- PAK2 (p21 (RAC1) activated kinase 2)
- PAK4 (p21 (RAC1) activated kinase 4)
- PAK5 (p21 (RAC1) activated kinase 5)
- PAK6 (p21 (RAC1) activated kinase 6)
- RPTOR (regulatory associated protein of MTOR complex 1)
- RRAGB (Ras related GTP binding B)
- RRAGC (Ras related GTP binding C)
- RRAGD (Ras related GTP binding D)

Further genes annotated to more specific terms (78):
- MAP1LC3C (microtubule associated protein 1 light chain 3 gamma)
- SESN1 (sestrin 1)
- YWHAH (tyrosine 3-monooxygenase/tryptophan 5-monooxygenase activation protein eta)
- LARS1 (leucyl-tRNA synthetase 1)
- NFE2L2 (NFE2 like bZIP transcription factor 2)
- MAPK1 (mitogen-activated protein kinase 1)
- KAT5 (lysine acetyltransferase 5)
- MTMR3 (myotubularin related protein 3)
- PIK3C3 (phosphatidylinositol 3-kinase catalytic subunit type 3)
- SAR1B (secretion associated Ras related GTPase 1B)
- KICS2 (KICSTOR subunit 2)
- F7C0Z6
- SMDT1 (single-pass membrane protein with aspartate rich tail 1)
- NPRL3 (NPR3 like, GATOR1 complex subunit)
- WDR59 (WD repeat domain 59)
- ZC3H12A (zinc finger CCCH-type containing 12A)
- SUV39H1 (SUV39H1 histone lysine methyltransferase)
- ATF2 (activating transcription factor 2)
- YWHAZ (tyrosine 3-monooxygenase/tryptophan 5-monooxygenase activation protein zeta)
- RRP8 (ribosomal RNA processing 8)
- MIOS (meiosis regulator for oocyte development)
- NUAK2 (NUAK family kinase 2)
- STK11 (serine/threonine kinase 11)
- PRKAG2 (protein kinase AMP-activated non-catalytic subunit gamma 2)
- TRIM32 (tripartite motif containing 32)
- ASNS (asparagine synthetase (glutamine-hydrolyzing))
- EIF2AK2 (eukaryotic translation initiation factor 2 alpha kinase 2)
- NPRL2 (NPR2 like, GATOR1 complex subunit)
- SESN2 (sestrin 2)
- SESN3 (sestrin 3)
- LOC712661 (perilipin-2)
- PRKD1 (protein kinase D1)
- ATF4 (activating transcription factor 4)
- HSPA5 (heat shock protein family A (Hsp70) member 5)
- SZT2 (SZT2 subunit of KICSTOR complex)
- TBL2 (transducin beta like 2)
- PSENEN (presenilin enhancer, gamma-secretase subunit)
- WDR24 (WD repeat domain 24)
- LOC702827 (gamma-aminobutyric acid receptor-associated protein)
- PLIN3 (perilipin 3)
- ATG5 (autophagy related 5)
- CDKN1A (cyclin dependent kinase inhibitor 1A)
- ATF3 (activating transcription factor 3)
- BECN1 (beclin 1)
- RNF152 (ring finger protein 152)
- RNF167 (ring finger protein 167)
- ITFG2 (integrin alpha FG-GAP repeat containing 2)
- MAP3K5 (mitogen-activated protein kinase kinase kinase 5)
- BECN2 (beclin 2)
- MAP1LC3B (microtubule associated protein 1 light chain 3 beta)
- YWHAG (tyrosine 3-monooxygenase/tryptophan 5-monooxygenase activation protein gamma)
- EIF2AK3 (eukaryotic translation initiation factor 2 alpha kinase 3)
- GPR155 (G protein-coupled receptor 155)
- GCN1 (GCN1 activator of EIF2AK4)
- GABARAPL1 (GABA type A receptor associated protein like 1)
- SAMTOR (S-adenosylmethionine sensor upstream of mTORC1)
- MAPK3 (mitogen-activated protein kinase 3)
- F7HI62
- FOXO3 (forkhead box O3)
- GABARAPL2 (GABA type A receptor associated protein like 2)
- MYBBP1A (MYB binding protein 1a)
- AXIN1 (axin 1)
- PRKAG3 (protein kinase AMP-activated non-catalytic subunit gamma 3)
- SH3GLB1 (SH3 domain containing GRB2 like, endophilin B1)
- F6Y253
- PRKAA2 (protein kinase AMP-activated catalytic subunit alpha 2)
- MAPK8 (mitogen-activated protein kinase 8)
- IFI16 (interferon gamma inducible protein 16)
- HNRNPA1 (heterogeneous nuclear ribonucleoprotein A1)
- EIF2S1 (eukaryotic translation initiation factor 2 subunit alpha)
- KPTN (kaptin, actin binding protein)
- EIF2AK4 (eukaryotic translation initiation factor 2 alpha kinase 4)
- MICU1 (mitochondrial calcium uptake 1)
- GABARAP (GABA type A receptor-associated protein)
- PRKAG1 (protein kinase AMP-activated non-catalytic subunit gamma 1)
- SAR1A (secretion associated Ras related GTPase 1A)
- PIK3R4 (phosphoinositide-3-kinase regulatory subunit 4)
- MCU (mitochondrial calcium uniporter)
